GO term: RNA polymerase III type 1 promoter sequence-specific DNA binding
Species: Mus musculus
Database: Gene Ontology annotations
Description: Binding to a sequence of DNA that is a part of a type 1 promoter that controls transcription by RNA polymerase III. Type 1 promoters are found in 5S rRNA genes, downstream of the transcription start site within the sequence of the mature RNA, and require TFIIIA for recognition.
Identifier: GO:0001002
Parent terms: is a RNA polymerase III cis-regulatory region sequence-specific DNA binding; is a 5S rDNA binding
Aspect: molecular function
Evidence codes: IBA biological aspect of ancestor; IEA electronic annotation; ISO sequence orthology

Genes annotated directly (3):
- Gtf3c2 (general transcription factor IIIC, polypeptide 2, beta): contributes to, IBA
- Maf1 (MAF1 homolog, negative regulator of RNA polymerase III): enables, IEA; ISO
- Mtor (mechanistic target of rapamycin kinase): enables, IEA; ISO
